Gene group: Dna polymerase iota (DNAPOLI)
Species: Drosophila melanogaster
Database: FlyBase gene groups
Identifier: FBgg0001214
Parent terms: subgroup of Dna polymerases (DNAPOL)

Members (1):
- PolI (DNA polymerase iota)
